Smith-McCort dysplasia 1
Homo sapiens, Rat Genome Database disease ontology annotations

A Smith-McCort dysplasia that is characterized by short limbs and a short trunk with a barrel-shaped chest and has material basis in homozygous or compound heterozygous mutation in the DYM gene (607461) on chromosome 18q21.

Identifier: DOID:0081270
Synonyms: SMC1
Parent terms: is a Smith-McCort dysplasia
Evidence codes: IAGP association of genotype and phenotype

Genes annotated directly (1):
- DYM (dymeclin): IAGP from ClinVar; IAGP from OMIM; IAGP from ClinVar PMID:12491225; 2 more
